Organism: Drosophila melanogaster
Source: Alliance of Genome Resources curated wild-type expression

Genes expressed here (3):
- tup (tailup): (adult stage, immunohistochemistry) PMID:17276922
- Chi (Chip): (adult stage, immunohistochemistry) PMID:17276922
- vvl (ventral veins lacking): (adult stage, immunohistochemistry) PMID:17276922

Structure: adult antennal lobe projection neuron DM5 lPN
Adult uniglomerular antennal lobe projection neuron from the ALl1 dorsal hemilineage with dendrites that mainly innervate antennal lobe glomerulus DM5 (Bates et al., 2020). The axons of these neurons innervate the lateral horn. There are around three of these per hemisphere, they fasciculate with the medial antennal lobe tract and they are cholinergic (Bates et al., 2020).
Identifier: FBbt:00067367
Synonyms: DM5 lPN; DM5_lPN
Parent terms: is a adult uniglomerular antennal lobe projection neuron lPN; is a adult olfactory projection neuron; is a antennal lobe projection neuron to mushroom body; is a adult antennal lobe projection neuron to lateral horn; is a adult cholinergic neuron; is a medial antennal lobe tract projection neuron
